Organism: Homo sapiens
Source: Harmonizome dataset HMDB Metabolites of Enzymes
Set type: metabolite
Association: protein-metabolite associations by manual literature curation
Measurement: association by literature curation

Genes (42):
- ABHD4 (abhydrolase domain containing 4, N-acyl phospholipase B)
- ATP10A (ATPase phospholipid transporting 10A (putative))
- ATP10B (ATPase phospholipid transporting 10B (putative))
- ATP10D (ATPase phospholipid transporting 10D (putative))
- ATP11A (ATPase phospholipid transporting 11A)
- ATP11B (ATPase phospholipid transporting 11B (putative))
- ATP11C (ATPase phospholipid transporting 11C (ATP11C blood group))
- ATP8A1 (ATPase phospholipid transporting 8A1)
- ATP8A2 (ATPase phospholipid transporting 8A2)
- ATP8B1 (ATPase phospholipid transporting 8B1)
- ATP8B2 (ATPase phospholipid transporting 8B2)
- ATP8B3 (ATPase phospholipid transporting 8B3)
- ATP8B4 (ATPase phospholipid transporting 8B4 (putative))
- ATP9A (ATPase phospholipid transporting 9A)
- CEPT1 (choline/ethanolamine phosphotransferase 1)
- NAPEPLD (N-acyl phosphatidylethanolamine phospholipase D)
- PEBP1 (phosphatidylethanolamine binding protein 1)
- PEBP4 (phosphatidylethanolamine binding protein 4)
- PEMT (phosphatidylethanolamine N-methyltransferase)
- PISD (phosphatidylserine decarboxylase)
- PLA2G10 (phospholipase A2 group X)
- PLA2G12B (phospholipase A2 group XIIB)
- PLA2G1B (phospholipase A2 group IB)
- PLA2G2D (phospholipase A2 group IID)
- PLA2G2E (phospholipase A2 group IIE)
- PLA2G2F (phospholipase A2 group IIF)
- PLA2G3 (phospholipase A2 group III)
- PLA2G4A (phospholipase A2 group IVA)
- PLA2G4B (phospholipase A2 group IVB)
- PLA2G5 (phospholipase A2 group V)
- PLA2G6 (phospholipase A2 group VI)
- PLD1 (phospholipase D1)
- PLD2 (phospholipase D2)
- PLD3 (phospholipase D family member 3)
- PLD4 (phospholipase D family member 4)
- PLSCR1 (phospholipid scramblase 1)
- PLSCR2 (phospholipid scramblase 2)
- PLSCR3 (phospholipid scramblase 3)
- PLSCR4 (phospholipid scramblase 4)
- PLSCR5 (phospholipid scramblase family member 5)
- PLTP (phospholipid transfer protein)
- SELENOI (selenoprotein I)

Gene list: PE(18:3(9Z,12Z,15Z)/22:5(4Z,7Z,10Z,13Z,16Z))
Link: http://www.hmdb.ca/metabolites/HMDB09175
